# GOBP_SEPTIN_CYTOSKELETON_ORGANIZATION

Organism: Mus musculus
Source: MSigDB 2026.2.Mm, GO biological process

septin cytoskeleton organization

Members (7):
- Anln (anillin, actin binding protein)
- Dchs1 (dachsous cadherin related 1)
- Lrch3 (leucine-rich repeats and calponin homology (CH) domain containing 3)
- Rtkn (rhotekin)
- Septin12 (septin 12)
- Septin9 (septin 9)
- Wdpcp (WD repeat containing planar cell polarity effector)

Exact source: GO:0032185
